IPPD
Homo sapiens, Probes & Drugs

Targets (17):
- RECQL (RecQ like helicase): biochemical pActivity 4.75
- LMNA (lamin A/C): biochemical pActivity 5.85
- L3MBTL1 (L3MBTL histone methyl-lysine binding protein 1): biochemical pActivity 4.75
- CYP3A4 (cytochrome P450 family 3 subfamily A member 4): biochemical pActivity 4.6
- RAD51 (RAD51 recombinase): biochemical pActivity 4.12
- TGR: biochemical pActivity 5.05
- ALOX15 (arachidonate 15-lipoxygenase): biochemical pActivity 5.5
- TSHR (thyroid stimulating hormone receptor): biochemical pActivity 5.3
- THRB (thyroid hormone receptor beta): biochemical pActivity 4.35
- ALOX12 (arachidonate 12-lipoxygenase, 12S type): biochemical pActivity 5.15
- DNAB: biochemical pActivity 4.14
- HSD17B10 (hydroxysteroid 17-beta dehydrogenase 10): biochemical pActivity 6.3
- ALDH1A1 (aldehyde dehydrogenase 1 family member A1): biochemical pActivity 5.05
- RORC (RAR related orphan receptor C): biochemical pActivity 4.45
- AMPC: biochemical pActivity 4.0
- FFP: biochemical pActivity 5.02
- ATM (ATM serine/threonine kinase): biochemical pActivity 4.6
